Relations of Homo sapiens HOXC8 in curated interaction databases, through Pathway Commons

HOXC8 interacts with ABL1 (IntAct) [PMID 17474147]; ACBD6 (BioGRID) [PMID 33961781]; ACTMAP (IntAct/BioGRID) [PMID 32296183]; ADAMTSL4 (IntAct/BioGRID) [PMID 32296183]; AIRIM (IntAct/BioGRID) [PMID 32296183]; ANKHD1 (BioGRID) [PMID 33961781]; ANKRD17 (BioGRID) [PMID 33961781]; ANKS1A (BioGRID) [PMID 32296183]; ARK2N (BioGRID) [PMID 33961781]; ATF2 (BIND) [PMID 15546613]; BCL6 (BIND) [PMID 15531890]; BLZF1 (IntAct/BioGRID) [PMID 32296183]; BMPR1A (HPRD) [PMID 11139569]; BTG2 (BioGRID/HPRD) [PMID 10617598]; CADPS (BioGRID) [PMID 32296183]; CCM2 (IntAct/BioGRID) [PMID 32296183]; CEP70 (IntAct/BioGRID) [PMID 32296183]; CFAP68 (IntAct/BioGRID) [PMID 32296183]; CREBBP (BIND) [PMID 15616580]; CRYBA1 (IntAct/BioGRID) [PMID 32296183]; CYSRT1 (IntAct/BioGRID) [PMID 32296183]; DLX2 (BioGRID) [PMID 9111364]; DLX5 (BioGRID) [PMID 9111364]; DVL3 (IntAct/BioGRID) [PMID 32296183]; DZIP3 (IntAct/BioGRID) [PMID 32296183].
HOXC8 interacts with E2F1 (BIND) [PMID 11799066, 11799067]; E2F4 (BIND) [PMID 11799066, 11799067, 15525513, 15782160]; ECM1 (IntAct/BioGRID) [PMID 32296183]; ELP3 (BIND) [PMID 15616580]; ETV6 (BioGRID) [PMID 32296183]; FNTB (IntAct/BioGRID) [PMID 32296183]; FOXO3 (BIND) [PMID 15084260]; FOXP1 (BioGRID) [PMID 32296183]; FYN (IntAct) [PMID 17474147]; GMNN (HPRD) [PMID 14973489]; GOLGA6L9 (IntAct/BioGRID) [PMID 32296183]; GRB2 (IntAct) [PMID 17474147]; GSTO2 (IntAct/BioGRID) [PMID 32296183]; GYS1 (IntAct/BioGRID) [PMID 32296183]; H3-3A (BIND) [PMID 15616580]; H3-3B (BIND) [PMID 15616580]; H3-4 (BIND) [PMID 16025112]; H4C1 (BIND) [PMID 15616580]; H4C11 (BIND) [PMID 15616580]; H4C12 (BIND) [PMID 15616580]; H4C13 (BIND) [PMID 15616580]; H4C14 (BIND) [PMID 15616580]; H4C15 (BIND) [PMID 15616580]; H4C16 (BIND) [PMID 15616580]; H4C2 (BIND) [PMID 15616580].
HOXC8 interacts with H4C3 (BIND) [PMID 15616580]; H4C4 (BIND) [PMID 15616580]; H4C5 (BIND) [PMID 15616580]; H4C6 (BIND) [PMID 15616580]; H4C8 (BIND) [PMID 15616580]; H4C9 (BIND) [PMID 15616580]; HES6 (BioGRID) [PMID 33961781]; HESX1 (IntAct/BioGRID) [PMID 32296183]; HNF4A (BIND) [PMID 14988562]; HOMEZ (HPRD) [PMID 12925734]; HOXD3 (IntAct/BioGRID) [PMID 32296183]; HSF2BP (IntAct/BioGRID) [PMID 32296183]; IDE (BioGRID) [PMID 33961781]; IKZF3 (IntAct/BioGRID) [PMID 32296183]; JUN (BIND/HPRD) [PMID 11551904, 15546613]; KCTD9 (IntAct/BioGRID) [PMID 32296183]; KHDC1 (BioGRID) [PMID 32296183]; KMT2A (BIND) [PMID 15960974]; KPRP (IntAct/BioGRID) [PMID 32296183]; KRT34 (IntAct/BioGRID) [PMID 32296183]; KRT35 (IntAct/BioGRID) [PMID 32296183]; KRT36 (IntAct/BioGRID) [PMID 32296183]; KRT40 (IntAct/BioGRID) [PMID 32296183]; KRTAP1-1 (IntAct/BioGRID) [PMID 32296183]; KRTAP1-3 (IntAct/BioGRID) [PMID 32296183].
HOXC8 interacts with KRTAP10-7 (IntAct/BioGRID) [PMID 32296183]; KRTAP10-8 (IntAct/BioGRID) [PMID 32296183]; KRTAP10-9 (IntAct/BioGRID) [PMID 32296183]; KRTAP11-1 (IntAct/BioGRID) [PMID 32296183]; KRTAP12-1 (IntAct/BioGRID) [PMID 32296183]; KRTAP13-3 (IntAct/BioGRID) [PMID 32296183]; KRTAP19-2 (IntAct/BioGRID) [PMID 32296183]; KRTAP6-1 (IntAct/BioGRID) [PMID 32296183]; KRTAP6-2 (IntAct/BioGRID) [PMID 32296183]; KRTAP6-3 (BioGRID) [PMID 32296183]; KRTAP8-1 (IntAct/BioGRID) [PMID 32296183]; LDLRAP1 (IntAct/BioGRID) [PMID 32296183]; LDOC1 (IntAct/BioGRID) [PMID 32296183]; LHX2 (IntAct/BioGRID) [PMID 32296183]; LHX3 (IntAct/BioGRID) [PMID 32296183]; LONP1 (BioGRID) [PMID 33961781]; LRP2BP (IntAct/BioGRID) [PMID 32296183]; MAPK8IP1 (IntAct/BioGRID) [PMID 28514442, 33961781]; MAPK8IP2 (IntAct/BioGRID) [PMID 32296183, 33961781]; MEOX1 (IntAct/BioGRID) [PMID 32296183]; MEOX2 (BioGRID) [PMID 32296183]; METTL15 (IntAct/BioGRID) [PMID 32296183]; MGAT5B (BioGRID) [PMID 32296183]; MIGA2 (BioGRID) [PMID 33961781]; MMADHC (BioGRID) [PMID 33961781].
HOXC8 interacts with MSX1 (BioGRID) [PMID 9111364]; MYC (BIND) [PMID 12857727]; MYCN (BioGRID) [PMID 35013218]; NADSYN1 (IntAct/BioGRID) [PMID 32296183]; NBPF19 (BioGRID) [PMID 32296183]; NCK1 (IntAct) [PMID 17474147]; NCOR1 (BIND) [PMID 15531890]; NCOR2 (BIND) [PMID 15531890]; NFKB1 (IntAct) [PMID 25609649]; NFKBID (IntAct/BioGRID) [PMID 32296183]; NID2 (BioGRID) [PMID 32296183]; NOTCH2NLA (BioGRID) [PMID 32296183]; NOTCH2NLC (IntAct) [PMID 32296183]; OIP5 (IntAct/BioGRID) [PMID 32296183]; PAX5 (IntAct/BioGRID) [PMID 32296183]; PAX6 (IntAct/BioGRID) [PMID 32296183]; PAX8 (IntAct/BioGRID) [PMID 32296183]; PBX1 (IntAct/BioGRID) [PMID 16637071, 32296183]; PBX2 (IntAct/BioGRID) [PMID 32296183]; PBX4 (IntAct/BioGRID) [PMID 32296183]; PDE4DIP (IntAct/BioGRID) [PMID 32296183]; PFDN5 (IntAct/BioGRID) [PMID 32296183]; PITX1 (BIND) [PMID 15960973]; PLA2G10 (IntAct/BioGRID) [PMID 32296183]; PLEKHG4 (IntAct/BioGRID) [PMID 32296183].
HOXC8 interacts with POU2AF1 (IntAct/BioGRID) [PMID 32296183]; POU6F2 (IntAct/BioGRID) [PMID 32296183]; PPARA (BioGRID) [PMID 32296183]; PPBP (IntAct) [PMID 33179750]; PPP2R2D (BioGRID) [PMID 33961781]; PRDM14 (IntAct/BioGRID) [PMID 32296183]; PRDM6 (IntAct/BioGRID) [PMID 32296183]; PTBP3 (IntAct) [PMID 22575643]; RBCK1 (IntAct/BioGRID) [PMID 32296183]; RBL2 (BIND) [PMID 15525513]; RBPMS (IntAct/BioGRID) [PMID 27107012]; SLAIN1 (IntAct/BioGRID) [PMID 32296183]; SMAD1 (BioGRID/HPRD) [PMID 10224145]; SMAD4 (BioGRID/HPRD) [PMID 10224145]; SMAD6 (BioGRID/HPRD) [PMID 10722652]; SMARCA4 (BIND) [PMID 15616580]; SMARCA5 (BIND) [PMID 15616580]; SNX17 (IntAct/BioGRID) [PMID 32296183, 33961781]; SP1 (BIND) [PMID 15550242]; SRC (IntAct) [PMID 17474147]; SSRP1 (BIND) [PMID 15616580]; STAT5A (BIND) [PMID 15735688]; TBC1D1 (IntAct/BioGRID) [PMID 32296183]; TBX19 (IntAct/BioGRID) [PMID 32296183]; TBX22 (IntAct/BioGRID) [PMID 32296183].
HOXC8 interacts with TEKT4 (IntAct/BioGRID) [PMID 32296183]; TLE3 (BioGRID) [PMID 37689310]; TLE5 (IntAct/BioGRID) [PMID 32296183]; TNFSF14 (IntAct) [PMID 33179750]; TNFSF9 (IntAct) [PMID 33179750]; TNS2 (IntAct/BioGRID) [PMID 32296183]; TP53 (BIND) [PMID 15735750, 15897882, 16009130]; TRAF1 (IntAct/BioGRID) [PMID 32296183]; TRIB3 (IntAct/BioGRID) [PMID 32296183]; TRIM27 (IntAct/BioGRID) [PMID 32296183]; TRIM42 (IntAct/BioGRID) [PMID 32296183]; TRIP6 (IntAct/BioGRID) [PMID 32296183]; TSC1 (IntAct/BioGRID) [PMID 32296183]; USP54 (IntAct/BioGRID) [PMID 32296183]; VENTX (IntAct/BioGRID) [PMID 32296183]; WWOX (IntAct/BioGRID) [PMID 32296183]; ZER1 (BioGRID) [PMID 33961781]; ZFP90 (IntAct/BioGRID) [PMID 32296183]; ZMAT5 (IntAct/BioGRID) [PMID 32296183]; ZNF34 (BioGRID) [PMID 32296183]; ZNF521 (BioGRID) [PMID 32296183]; ZRANB1 (IntAct/BioGRID) [PMID 32296183].
HOXC8 is in a complex with SMAD6 (CORUM) [PMID 10722652].